Gene set: HCC1195
Species: Homo sapiens
Database: Harmonizome dataset CCLE Cell Line Gene Mutation Profiles
Set type: cell line
Association: gene-cell line associations by mutation of gene in cell line
Measurement: gene mutation by hybrid capture sequencing

Genes (129):
HOXA9 TLR4 MYO18B ALPK2 ILK ALPK1 MSI2 SCD5 DPYD CACNA1F PRKG1 NEK3 WNK3 NCAM1 LRP1B SLC45A3 INPP5D CREB3L2 TFEB EHBP1 ADAM28 FLI1 TP53 ITPR1 RBM15
ERCC5 RAP1GDS1 TNIK UHMK1 MYH1 NUTM1 FN1 ERBB4 VEGFC LAMA1 AKAP9 ADGRB3 ROR1 CEBPA SPEG TNNI3K TEK CTSV CAD CLTCL1 PCDH15 CDK3 STAT5A GAS7 TSHR
ABCC3 ADAMTSL3 HIF1A CXCL12 RIPK1 CCR6 ASPH PSKH2 TTN NIPBL RAD50 RIOK1 ETV1 NPRL2 RANBP9 CHD1 EIF4G1 PLK4 CDC7 NEXMIF TMEM123 NRAS MCF2 ZNF521 MAP3K1
GH1 TTBK1 ERG PRKAA2 NF1 EPHB6 MAML3 ADAMTS20 TP63 CNTN6 WNK4 TLK1 TSSK3 KCNH2 PAX3 LMO1 ADAMTS19 CNTN1 UBR5 RECQL4 EPHA3 DDX6 CDH2 AKAP12 SMARCA4
FOXP1 BTG1 STK31 TGFB2 CASP4 TEX14 PRKDC ADAM17 MYLK NPM1 NCOA2 PLEKHA5 PGR NR1H2 CHD8 PDE4DIP CDKL4 RAPGEF2 RIOK3 BCR PAXIP1 GRIA3 TCL6 RIMS2 DYRK1A
DCLK3 CAMK2B NPR1 AMER1
